Organism: Homo sapiens
Source: miEAA, GO Annotations indirect mature

microRNAs (11):
hsa-miR-203a-3p hsa-miR-196a-5p hsa-miR-335-5p hsa-miR-216b-5p hsa-let-7b-5p hsa-miR-26a-5p hsa-miR-629-5p hsa-miR-218-5p hsa-miR-4791 hsa-miR-3201 hsa-let-7a-5p

microRNA set: polyuridylation-dependent mRNA catabolic process (GO:1990074)
